GO term: trans-aconitate 2-methyltransferase activity
Species: Escherichia coli K-12
Database: Gene Ontology annotations
Description: Catalysis of the reaction: S-adenosyl-L-methionine + trans-aconitate = (E)-3-(methoxycarbonyl)pent-2-enedioate + S-adenosyl-L-homocysteine.
Identifier: GO:0030798
Parent terms: is a S-adenosylmethionine-dependent methyltransferase activity
Aspect: molecular function
Evidence codes: IBA biological aspect of ancestor; IDA direct assay; IEA electronic annotation

Genes annotated directly (1):
- tam (trans-aconitate 2-methyltransferase): enables, IDA PMID:10224113; IDA PMID:11329290; IEA; IBA
